Organism: Rattus norvegicus
Source: miEAA, GO Annotations indirect mature

microRNAs (4):
- rno-miR-132-3p
- rno-miR-9a-5p
- rno-miR-139-5p
- rno-miR-146a-5p

microRNA set: cellular response to dsRNA (GO:0071359)
